Organism: Homo sapiens
Source: miEAA, NPInter mature

microRNAs (121):
- hsa-miR-1179
- hsa-miR-1197
- hsa-miR-1206
- hsa-miR-1208
- hsa-miR-1262
- hsa-miR-1276
- hsa-miR-1284
- hsa-miR-1298-5p
- hsa-miR-1299
- hsa-miR-130a-3p
- hsa-miR-130b-3p
- hsa-miR-136-3p
- hsa-miR-140-3p
- hsa-miR-143-3p
- hsa-miR-145-3p
- hsa-miR-1468-5p
- hsa-miR-155-3p
- hsa-miR-16-2-3p
- hsa-miR-181a-3p
- hsa-miR-181b-5p
- hsa-miR-181c-3p
- hsa-miR-181d-5p
- hsa-miR-1827
- hsa-miR-186-3p
- hsa-miR-18a-3p
- hsa-miR-18b-3p
- hsa-miR-1912-3p
- hsa-miR-195-3p
- hsa-miR-19a-3p
- hsa-miR-19b-1-5p
- hsa-miR-2115-3p
- hsa-miR-2116-3p
- hsa-miR-216a-3p
- hsa-miR-221-3p
- hsa-miR-222-3p
- hsa-miR-223-3p
- hsa-miR-2278
- hsa-miR-23a-3p
- hsa-miR-23b-3p
- hsa-miR-24-2-5p
- hsa-miR-25-3p
- hsa-miR-29a-3p
- hsa-miR-29b-1-5p
- hsa-miR-302b-3p
- hsa-miR-302c-3p
- hsa-miR-302d-3p
- hsa-miR-302f
- hsa-miR-3074-3p
- hsa-miR-30e-3p
- hsa-miR-31-5p
- hsa-miR-3121-3p
- hsa-miR-3135a
- hsa-miR-3138
- hsa-miR-3140-3p
- hsa-miR-3143
- hsa-miR-3145-3p
- hsa-miR-3149
- hsa-miR-3163
- hsa-miR-3164
- hsa-miR-3168
- hsa-miR-32-3p
- hsa-miR-323a-3p
- hsa-miR-326
- hsa-miR-330-3p
- hsa-miR-335-3p
- hsa-miR-33a-3p
- hsa-miR-33b-3p
- hsa-miR-361-3p
- hsa-miR-363-3p
- hsa-miR-367-3p
- hsa-miR-374a-3p
- hsa-miR-374b-3p
- hsa-miR-378a-3p
- hsa-miR-378b
- hsa-miR-378c
- hsa-miR-379-3p
- hsa-miR-409-5p
- hsa-miR-410-3p
- hsa-miR-422a
- hsa-miR-4257
- hsa-miR-4262
- hsa-miR-4263
- hsa-miR-4277
- hsa-miR-4307
- hsa-miR-4310
- hsa-miR-433-3p
- hsa-miR-4330
- hsa-miR-448
- hsa-miR-452-3p
- hsa-miR-4735-3p
- hsa-miR-4770
- hsa-miR-488-3p
- hsa-miR-489-3p
- hsa-miR-491-3p
- hsa-miR-495-3p
- hsa-miR-499a-3p
- hsa-miR-501-3p
- hsa-miR-502-3p
- hsa-miR-513a-3p
- hsa-miR-516b-3p
- hsa-miR-5195-3p
- hsa-miR-543
- hsa-miR-548p
- hsa-miR-549a-3p
- hsa-miR-561-3p
- hsa-miR-567
- hsa-miR-5688
- hsa-miR-576-3p
- hsa-miR-577
- hsa-miR-579-3p
- hsa-miR-590-3p
- hsa-miR-6088
- hsa-miR-614
- hsa-miR-628-3p
- hsa-miR-643
- hsa-miR-650
- hsa-miR-664a-3p
- hsa-miR-877-3p
- hsa-miR-885-3p
- hsa-miR-92a-1-5p
- hsa-miR-92b-3p

microRNA set: ADD3
